Set: chromosome organization
Species: Homo sapiens
Database: Harmonizome dataset GO Biological Process Annotations 2025
Description: A process that is carried out at the cellular level that results in the assembly, arrangement of constituent parts, or disassembly of chromosomes, structures composed of a very long molecule of DNA and associated proteins that carries hereditary information. This term covers covalent modifications at the molecular level as well as spatial relationships among the major components of a chromosome. (Gene Ontology, GO_0051276)
Link: http://amigo.geneontology.org/amigo/term/GO:0051276
Set type: biological process
Association: gene-biological process associations from curated gene annotations
Measurement: association by literature curation

Genes (48):
ABL1, AXIN2, BANF1, BANF2, CDCA8, CENPH, CENPT, CENPV, CENPW, CIP2A, DOT1L, GMNN, H1-0, H1-1, H1-10, H1-2, H1-3, H1-4, H1-5, H1-6, H1-7, H1-8, H3-3B, H3C7, H4C15,
HAT1, HHEX, KAT6A, LATS1, LDB2, LIG4, MSH2, MSH3, MSH6, MYC, NAA10, NUF2, NUP133, NUP155, PRM2, PXDNL, RB1, RNASE7, TCF7L2, TOP2A, TOP2B, TOPBP1, XPA
